Polycystic Kidney Diseases
Homo sapiens, Enrichr library DisGeNET

Set type: genes associated with a disease
Resource: https://www.disgenet.org

Genes (123):
MIR20A, BICC1, ILK, TSC1, PTPN22, AGER, ANGPT2, SLC34A1, BCL2, NPHP3, PTMAP4, SIX1, RASGRF1, ANO5, PKD2, CC2D2A, RPS6KB1, TSC2, GANAB, CEMIP2, IL18, EDNRA, MKKS, SPAG11B, CASR,
MTOR, GLIS3, GLA, WDR35, ESCO2, CYS1, GSK3B, WWTR1, PKDREJ, SCT, PIGR, TYRP1, BIRC6, HGF, EPO, CFTR, CEP290, PTMA, ETFDH, PTGER2, PKD2L1, ACE, PRKCSH, CDKN1A, PAX2,
ETFA, DNAAF1, TBPL1, ALG9, STAT6, MAPK1, P2RX7, STAT3, ATF2, NEK8, PEX12, NEK1, PAEP, KIF3A, EYA1, PREP, STK11, JUND, FOS, GATA3, LOC100506248, PKHD1, VHL, KIAA0319, IFT88,
LCN2, ANKS6, EGF, ZNF423, FOSB, PEX5, TGFA, JUNB, PKD1L3, CDC25C, TGFB1, SEC63, ERBB2, PROM1, APRT, CUX1, PKD1, MKS1, JUN, CDC25A, EXO1, EDN1, TMEM67, SPP1, CPT2,
PRKD2, ETFB, BUB1B, SPAG11A, FGF7, HNF1B, OFD1, MXI1, SP1, EPHB2, AQP1, PITX2, RCC1, PRKD1, REN, MYC, TRPV4, TAFAZZIN, NPHP3-ACAD11, MIF, TMEM231, PKD1L2, LRP2
